GO term: NatC complex
Species: Nakaseomyces glabratus CBS 138
Database: Gene Ontology annotations
Description: A conserved complex that catalyzes the transfer of an acetyl group to the N-terminal residue of a protein acceptor molecule that has a Met-Ile, Met-Leu, Met-Trp, or Met-Phe N-terminus. In Saccharomyces the complex includes Mak3p, Mak10p, and Mak31p.
Identifier: GO:0031417
Synonyms: N-terminal acetyltransferase C complex
Parent terms: is a N-terminal protein acetyltransferase complex
Aspect: cellular component
Evidence codes: IEA electronic annotation

Genes annotated directly (1):
- CAGL0H08547g: part of, IEA
